Set: SPATIAL PROCESSING
Species: Homo sapiens
Database: Enrichr library GWAS Catalog 2025
Set type: genes mapped to variants associated with a trait
Resource: https://www.ebi.ac.uk/gwas

Genes (15):
TAFA2 LINGO2 APP ATP6V1C1 ADTRP IRX4 CCNE1 COP1 LANCL2 NR3C1 GUCA1A PCBP3 RAPGEF5 AJUBA PRKD1
